Organism: Homo sapiens
Source: Harmonizome
Gene-disease associations curated from genetic association studies

astrocytoma; brain neoplasms; oligodendroglioma: IDH1, IDH2, TP53
  disease cluster belonging to disease group cancer (Genetic Association Database)
oesophageal squamous cell carcinoma: TP53
  disease cluster belonging to disease group cancer (Genetic Association Database)
cyp1a2 enzymatic activity: CYP1A2
  disease cluster belonging to disease group metabolic (Genetic Association Database)
cardiovascular diseases; diabetes complications; diabetes mellitus, type 2: MT1A
  disease cluster belonging to disease group cardiovascular (Genetic Association Database)
behcet syndrome; inflammatory bowel disease, nos; inflammatory bowel diseases: MICA
  disease cluster belonging to disease group immune (Genetic Association Database)
atherosclerosis; cardiovascular diseases; diabetes mellitus: GCKR
  disease cluster belonging to disease group cardiovascular (Genetic Association Database)
c-reactive protein; longevity; interleukin 6 levels: NR3C1
  disease cluster belonging to disease group immune (Genetic Association Database)
bone diseases, metabolic; gaucher disease; hypergammaglobulinemia; multiple myeloma; neoplasms: GBA1
  disease cluster belonging to disease group cancer (Genetic Association Database)
glycogen storage disease: AGL, G6PC1, GAA, SLC3A1
  A glycogen metabolism disorder that has_material_basis_in enzymes deficiencies necessary in the processing of glycogen synthesis or breakdown within muscles, liver, and other cell types. (Human Disease Ontology, DOID_2747)
arterial occlusive diseases; brain ischemia; coronary disease; hyperhomocysteinemia; peripheral vascular diseases: MTHFR
  disease cluster belonging to disease group cardiovascular (Genetic Association Database)
aneurysm, dissecting; aortic aneurysm, thoracic: MMP3, TGFBR2
  disease cluster belonging to disease group cardiovascular (Genetic Association Database)
myocardial infarct; atherosclerosis, coronary; c-reactive protein: CRP
  disease cluster belonging to disease group cardiovascular (Genetic Association Database)
diabetes mellitus, type 2; neoplasms; obesity; overweight: FUS
  disease cluster belonging to disease group metabolic (Genetic Association Database)
colorectal neoplasms; coronary disease; coronary heart disease; diabetes mellitus type ii; diabetes mellitus, type 2; iron overload: HFE
  disease cluster belonging to disease group cancer (Genetic Association Database)
type 2 diabetes related glucose homeostasis traits: IL1RN
  disease cluster belonging to disease group metabolic (Genetic Association Database)
body mass; glucose tolerance; insulin; obesity: RETN
  disease cluster belonging to disease group metabolic (Genetic Association Database)
cystic fibrosis; protein-energy malnutrition: CFTR
  disease cluster belonging to disease group other (Genetic Association Database)
ovarian cancer ; breast cancer: AKR1C3, HSD17B12, HSD17B7, MRPL23, PTHLH
  disease cluster belonging to disease group cancer (Genetic Association Database)
hearing loss; hearing loss, sensorineural: GJB2, NR4A2
  disease cluster belonging to disease group other (Genetic Association Database)
synthetic hemodialysis graft failure: TNF
  disease cluster belonging to disease group other (Genetic Association Database)
activated protein c resistance; hemochromatosis; iron overload; thrombophilia: F2, F5, HFE
  disease cluster belonging to disease group cardiovascular (Genetic Association Database)
low plasma levels of factor viic: F7
  disease cluster belonging to disease group other (Genetic Association Database)
multiple familial trichoepithelioma and familial cylindromatosis: CYLD
  disease cluster belonging to disease group cancer (Genetic Association Database)
colorectal cancers: TP53
  disease cluster belonging to disease group cancer (Genetic Association Database)
lipoprotein (a) concentration: LPA
  disease cluster belonging to disease group metabolic (Genetic Association Database)
leishmania chagasi infection: TNF
  disease cluster belonging to disease group infection (Genetic Association Database)
diabetes mellitus, insulin-dependent; diabetes mellitus, type 1; peripheral vascular diseases: IL6
  disease cluster belonging to disease group immune (Genetic Association Database)
acute lymphocytic leukemia; leukemia, myeloid, acute; leukemias, acute myeloblastic; precursor cell lymphoblastic leukemia-lymphoma: GSTP1
  disease cluster belonging to disease group cancer (Genetic Association Database)
eye diseases, hereditary; genetic diseases, x-linked; nystagmus, congenital; nystagmus, pathologic; strabismus: FRMD7
  disease cluster belonging to disease group vision (Genetic Association Database)
body mass; insulin; lipids; obesity; glucose; blood pressure; cortisol, salivary; leptin; leptin; testosterone: ADRA2A
  disease cluster belonging to disease group metabolic (Genetic Association Database)

Collection: GAD Gene-Disease Associations
